Gene list: positive regulation of protein complex disassembly
Species: Homo sapiens
Database: Harmonizome dataset GO Biological Process Annotations 2015
Description: Any process that activates or increases the frequency, rate or extent of protein complex disassembly, the disaggregation of a protein complex into its constituent components. (Gene Ontology, GO_0043243)
Link: http://amigo.geneontology.org/amigo/term/GO:0043243
Set type: biological process

Genes (22):
SETX CFL2 TNF SYNJ1 BNIP3 NES STMN2 CARMIL1 EIF5AL1 CFL1 SEMA5A OGA F2RL1 PLEK EIF5A SPAST SLN DSTN TRPV4 PDXP EIF5A2 KATNB1
